PMC6547541-13059 2019 1713 MOESM2 ESM.xlsx-Deg DN-Unnamed 32
Homo sapiens, Enrichr library Rummagene signatures

Study: PMC6547541
Set type: gene sets mined from supplementary tables of open-access papers
Resource: https://rummagene.com/

Labelled down (16):
MRTFA, MYBL2, NOSTRIN, PIM1, PSMD3, RBPJ, SALL2, SAMHD1, SHC1, SIRT6, SLC9A1, TARBP2, TOB2, TRIB1, ZBTB16, ZFHX3
